Organism: Homo sapiens
Source: DisGeNET, all sources
Class: Disease or Syndrome

Score below 0.1, mostly text-mined (8):
BDNF, DPP6, GABRB2, GABRG3, HSPG2, HTR2A, SLC6A11, SOD2

Disease: Neuroleptic-Induced Tardive Dyskinesia
UMLS: C0543891
